microRNA set: CAAGGAC
Species: Mus musculus
Database: miEAA, miRBase Seed family mature

microRNAs (1):
mmu-miR-211-3p
